# spindle midzone assembly

Organism: Danio rerio
Source: Gene Ontology annotations
Aspect: biological process
Evidence codes: IEA electronic annotation; ISS sequence or structural similarity

The cell cycle process in which aggregation, arrangement and bonding together of a set of components to form the spindle midzone. The spindle midzone is the area in the center of the spindle where the spindle microtubules from opposite poles overlap.

Genes annotated directly (3):
- ccdc69 (coiled-coil domain containing 69): involved in, ISS
- lzts2a (leucine zipper, putative tumor suppressor 2a): involved in, IEA
- lzts2b (leucine zipper, putative tumor suppressor 2b): involved in, IEA

Further genes annotated to more specific terms (3):
- aurkb (aurora kinase B)
- ewsr1a (EWS RNA binding protein 1a)
- kif23 (kinesin family member 23)

Identifier: GO:0051255
Synonyms: spindle midzone biogenesis; spindle midzone biosynthesis; spindle midzone formation
Parent terms: is a microtubule-based process; is a cell cycle process; is a cellular component assembly; part of spindle assembly
Child terms with annotated genes: mitotic spindle midzone assembly (3)
